Organism: Staphylococcus aureus USA300
Source: iModulonDB, dataset staph_precise165
Method: independent component analysis of an RNA expression compendium
Expression variance explained: 2.56%

Member genes:
- tnp2 (USA300HOU_RS00140): IS6 family transposase IS431mec [Replication, recombination and repair]
- pbpC (USA300HOU_RS00160): PBP2a family beta-lactam-resistant peptidoglycan transpeptidase MecA [Cell wall/membrane/envelope biogenesis]
- blaR (USA300HOU_RS00165): beta-lactam sensor/signal transducer MecR1 [Defense mechanisms]
- hsdR (USA300HOU_RS00170): type I restriction endonuclease [Defense mechanisms]
- spA (USA300HOU_RS00580): peptidoglycan-binding protein LysM [Cell wall/membrane/envelope biogenesis]
- purR (USA300HOU_RS02535): pur operon repressor [Transcription]
- USA300HOU_RS10955: delta-hemolysin
- USA300HOU_RS14730: replication initiator protein A [Function unknown]
- USA300HOU_RS15640: replication protein
- USA300HOU_RS15935
- USA300HOU_RS14735: hypothetical protein
- USA300HOU_RS14740: hypothetical protein
- cadD (USA300HOU_RS14745): cadmium resistance transporter CadD [Inorganic ion transport and metabolism]
- cadX (USA300HOU_RS14750): transcriptional regulator [Transcription]
- USA300HOU_RS15870
- USA300HOU_RS14755: NADPH:quinone reductase
- USA300HOU_RS14760: MarR family transcriptional regulator [Transcription]
- blaZ (USA300HOU_RS14765): penicillin-hydrolyzing class A beta-lactamase BlaZ [Defense mechanisms]
- USA300HOU_RS14770: beta-lactam sensor/signal transducer BlaR1 [Defense mechanisms]
- copY (USA300HOU_RS14775): penicillinase repressor BlaI [Transcription]
- USA300HOU_RS14780: recombinase family protein [Replication, recombination and repair]
- USA300HOU_RS14785: hypothetical protein
- USA300HOU_RS15650: transcriptional regulator
- USA300HOU_RS15655: hypothetical protein
- neO (USA300HOU_RS14800): aminoglycoside O-phosphotransferase APH(3')-IIIa [Translation, ribosomal structure and biogenesis]
- yyaR (USA300HOU_RS14805): streptothricin N-acetyltransferase Sat4 [Function unknown]
- USA300HOU_RS15660: adenylyltransferase
- USA300HOU_RS14820: IS6 family transposase [Replication, recombination and repair]
- uppP (USA300HOU_RS14825): hypothetical protein [Defense mechanisms]
- bcrB (USA300HOU_RS14830): ABC transporter permease [Inorganic ion transport and metabolism]
- bcrA (USA300HOU_RS14835): ABC transporter ATP-binding protein [Defense mechanisms]
- USA300HOU_RS14840: hypothetical protein
- graR (USA300HOU_RS14850): response regulator transcription factor [Signal transduction mechanisms]
- USA300HOU_RS14855: IS6 family transposase [Replication, recombination and repair]
- USA300HOU_RS14860: ABC-F type ribosomal protection protein Msr(A) [Function unknown]
- USA300HOU_RS14865: Mph(C) family macrolide 2'-phosphotransferase [Function unknown]
- USA300HOU_RS14870: recombinase family protein [Replication, recombination and repair]
- USA300HOU_RS14875: hypothetical protein
- ydcG (USA300HOU_RS14880): transcriptional regulator [Transcription]
- USA300HOU_RS14885: DUF536 domain-containing protein

iModulon: Uncharacterized-2 iModulon
Function: Uncharacterized
Category: uncharacterized
